# endoplasmic reticulum-Golgi intermediate compartment

Organism: Candida albicans SC5314
Source: Gene Ontology annotations
Aspect: cellular component
Evidence codes: IBA biological aspect of ancestor

A complex system of membrane-bounded compartments located between endoplasmic reticulum (ER) and the Golgi complex, with a distinctive membrane protein composition; involved in ER-to-Golgi and Golgi-to-ER transport.

Genes annotated directly: is active in, IBA (11):
ERV25, CAALFM_C205290CA, CAALFM_C702310CA, SEC21, CAALFM_C207810WA, ERP5, EMP24, EMP46, CAALFM_C501980CA, CAALFM_CR05700CA, ERV29

Further genes annotated to more specific terms (2):
CAALFM_C504050WA, CAALFM_CR10390WA

Identifier: GO:0005793
Synonyms: EGTC; endoplasmic reticulum-Golgi transport container; ER-Golgi intermediate compartment; ER-Golgi transport container; ERGIC; pre-Golgi intermediate compartment
Parent terms: is a intracellular membrane-bounded organelle; part of cytoplasm
Child terms with annotated genes: endoplasmic reticulum-Golgi intermediate compartment membrane (1); TRAPPI protein complex (1)
